Organism: Homo sapiens
Source: Enrichr library TRANSFAC and JASPAR PWMs
Set type: genes with a predicted binding motif of a transcription factor near the promoter
Resource: http://jaspar.genereg.net/html/DOWNLOAD/

Genes (1413):
LTBR, AHRR, FAM89B, NELFE, DNAAF3, PDE2A, MFHAS1, TNNT2, SDCCAG8, IGFL1, C8orf33, MT1F, SLC4A3, ACSBG2, NSUN3, SPTBN5, GPR139, SLC17A8, TBX21, EML2, CDCA3, SLA, TECR, MCCD1, TELO2,
KRT14, LPAR5, VIPR2, BMP1, NTPCR, RASGRP3, CLCA2, APOA1, RTL8A, PMP22, STAM, STARD3, SMAD3, VSX2, UBQLN1, SLIRP-OT1, CXCR2, RNF167, RABL2A, GEM, TUBGCP3, RPS17, SLC67A1, TTLL3, TFAM,
GJD4, SEPTIN7, SV2B, GABRB2, TMPRSS4, HOGA1, GSTK1, ZNF444, MAGEC2, COL19A1, ZNF326, UPP2, KIF9, EXOC8, MYG1, ALDH2, TPST1, SENP8, SCN4A, NREP, PHLPP2, CD86, HDLBP, GMEB1, PPT2,
TAC1, DES, ST8SIA3, COX14, PAX1, SLC12A3, GTF2IRD1, CNDP2, ZNF132, STK25, SRCAP, DNASE1L1, RUNX3, ATP2C2, PPP2R3C, TOX4, TP53I11, PKNOX1, TCEANC, SLC5A11, WNT5B, LHFPL1, MX1, LRIG2, THEM6,
QPCT, ACR, MAP3K10, SLC14A1, BMP5, EFCAB6, EIF4A1, ZNF267, HDGFL3, C12orf60, CIB4, RFX3, SSBP1, RPS6KL1, C20orf203, NPSR1, FGF23, SCGB2A2, DMAC2L, NINJ1, RHOXF1, GLRX3, ZNF282, C1QTNF3, EML4,
CA10, SLC26A1, CRLF3, ZNF750, DEFB103B, UPK2, SVOP, CYP26A1, RBBP4, RADX, CHIA, CELA2B, SPRN, ZNF610, PLCH2, ESPN, ZFP28, WNK3, POPDC2, CNOT11, TXNL1, CTSZ, F8, SLC43A1, SOX2,
HMGCS2, NPHP1, ZMYND11, RRAGC, RRAS2, ENTPD8, ZNF768, PLAAT1, DYNC1LI1, TMEM100, CPNE3, ZNF688, NEK1, IQCN, GPR155, GUCA2B, DLEC1, RENBP, CD276, LOC645277, CYTH4, LOC100132247, KRTAP5-4, SERPINB6, ATF7IP2,
SBSN, LRGUK, NSUN2, TMEM223, UBE2J2, SMARCD3, MARS1, SMAP2, ELMO1, GCSAM, UBE2G2, GPR55, ADPGK, MS4A15, BTBD9, RGS19, OTOA, DRD3, ESRRG, CDH23, RP1L1, DLG3, FMR1NB, TMEM40, EFR3A,
TSPOAP1, LBH, ERH, ADM5, NPR1, INS, C8orf74, SLC26A3, HNF4G, PALM2AKAP2, CENPM, STK38L, TACC2, BMAL1, SCLT1, PIWIL3, OPHN1, GRIA2, SVOPL, TRPV4, SZT2, LILRA1, BASP1, MOV10L1, QRICH2,
CCT2, RINT1, PRAMEF9, ALPK2, CELF6, CD53, PPM1A, PTPRA, ZBTB4, ZNF705A, PTHLH, KLK12, CAPN8, CSF3, TDP2, RPL7L1, MFN2, GRB7, ZFYVE27, AMT, FAAP20, MYD88, FAM107B, FAM153A, CST1,
C1QTNF8, ZKSCAN8P1, DLG5, XRCC6, MATN2, DTYMK, PTPRN, MUC6, GRID1, DAW1, BUD31, PI15, CRYGN, ZFP69B, STK16, FGF9, ZNF239, THBS1, ALG1, DCP2, FKBP8, GLT6D1, EVC2, TGFBI, CTBP1,
RHOD, RPS27L, CPM, DIO2, CYP17A1, HMGA2, C14ORF181, CDCP1, ATOH7, DPP3, TRPV1, FBXO7, RBPJ, CHST1, UCP3, POU6F1, DNM3, SNX15, VSIG2, KCNG4, RRAGD, CHI3L1, VPS35L, IL21R, APC2,
MIER1, CHRNB1, SRBD1, MARVELD2, NOTCH2, GGT1, DESI2, PTCD1, LORICRIN, ARFGAP1, SEC14L2, BCL9L, MOG, RUNDC3A, UBR4, TNNI1, GGACT, CAMTA2, PFDN5, KARS1, SLC6A2, CYP8B1, LRP2BP, ARHGEF7, SNCB,
NARF, RIPK2, OSBPL1A, FPR1, APOBEC2, NHP2, PPARGC1B, AGAP9, ATP10A, LRCH4, PARP15, SPATA2, BOLA3, CCDC102B, FAM153CP, TMEM143, AQP2, ECE1, ADGRA1, ZNF395, CHCHD5, SV2C, NXF5, CAND1, CD93,
SARDH, FCGR2B, ESF1, RGS12, PRDX2, CALU, AP4S1, C10orf62, TMIE, LCE1D, QSOX1, SMS, TRPM1, DNAJC5G, XKR9, TM4SF19, OR4C12, COMP, KRTAP10-10, CISD1, KALRN, FILIP1, CLUL1, RBM6, MYL12B,
MRPL23, ENG, MAVS, ZNF660, CDA, PRSS21, CDNF, C12orf76, RMDN2, DENND2B, GALNT8, LETM2, P2RX1, TTBK1, RGPD4, GP2, LCNL1, IL19, SLC39A8, AAR2, SH2D6, DGCR2, GINS2, FGF1, CD46,
BACH1, ERVFRD-1, TEX55, C15orf32, SIGLEC9, CPZ, STRA6, TPRA1, TRIM17, OR2C3, CEACAM20, ABO, NAA80, ZDHHC5, TAC3, SPZ1, PHF5A, OVCA2, CAPN3, PLPP2, ITGAE, XCL2, CNTNAP5, C6orf52, CELA2A,
PTP4A3, PSMD10, LGALS12, ARMC5, RRP9, APOBEC3A, VDAC2, NDUFV1, PARP12, ATXN1, CD7, IL17A, GHRL, RGMA, CRYBB3, DNAI1, IL40, CD80, CSTF2, SPIN2A, FUNDC1, TSPAN12, ZNF43, GALE, SRRM3,
IGF2R, C10orf105, AKAP1, TBC1D26, RDM1, ZBTB8A, XRCC5, OR51I2, LPXN, MOB3B, EPHX1, PIP5K1B, TNFAIP1, HABP2, IL17D, HTR3D, EGR1, C16orf82, PSCA, VARS2, RNF19A, CCR4, TRIOBP, CTU1, TMEM117,
NT5C1B, PLEKHG5, ZNF805, CD248, PYCARD, ACP6, MMD2, B9D2, SPATA31E1, SSC4D, PRR5, TMEM106C, C1orf198, PHF12, SULT1C4, PRRG3, JUP, RCAN1, ARL8A, CST9L, CIZ1, HERC1, LOC100505503, SLC23A2, PAFAH2,
METRN, SS18, MAGEA10, CARD8, RAD51, MACF1, MKRN3, BORCS6, USP39, LBP, DHRS9, FMO1, XKR4, LAX1, RHOT1, TFAP2C, SART3, MIPOL1, LILRB2, PARM1, LOC729020, RIMS3, EXOC7, SCAND1, CFAP263,
PUF60, ID2, MTX3, EIF4G3, PCDHAC2, GART, WDR31, ZNF155, CCDC28B, POFUT4, PADI4, CYP19A1, SMIM43, GAPDH, GRAPL, RILP, EMP3, HTR3A, ARHGAP39, HOXB9, TTC39B, PGC, PRKAR1B, TMX1, KLHL17,
ADRB2, SFTPC, EVI5L, ADAMTS2, MUC4, ILRUN, IGHMBP2, LHX9, DYNAP, BCO1, SCN3A, GRIA1, ANKRD18A, CALML3, DQX1, MICU2, CHD6, GRAP2, TMEM91, ZNF214, PRAMEF15, ERO1B, MPDU1, CXCL2, HADHB,
IL21, INTS12, MAMSTR, GCSAML, OR2H1, RAP1A, INSC, GPR4, LIMS3, SALL2, SENP1, ATXN7L2, MYO18B, ARHGAP33, UNC50, SHISA4, GOLGA3, ARPC2, SDHC, GOLGA6L10, GANAB, GRPEL2, P2RX5, NFE2, GPS2,
MYADML2, FERRY3, ATP2B4, ACSL6, GPR160, DAOA, SLC11A1, AVP, TSTD1, TEX12, HEATR5B, IREB2, MGST3, WIPF1, SYCE1, CIMAP2, DPH5, EPHA10, PRKCZ, CASD1, LOC285033, SLC29A4, RASGEF1B, LELP1, FYN,
PRDM11, LOC55908, IKBKG, SCYL3, SP110, CNGA2, PIP4K2A, HMGCR, ATG16L2, CANX, DEFB103A, TMEM39A, PRKACG, EIF1AX, ADAM19, CDC42EP2, AGAP11, NEU1, TIMM22, ZNF324B, NLRP2, GUCA1A, DRD1, LCTL, KRT73,
DCTN1, LHCGR, HKDC1, FOXI1, LOC100132396, TM4SF4, C6orf58, HGH1, ATP13A1, S100A3, NOXRED1, SSX2IP, FEM1C, PRPS1, C5orf22, MREG, ADH1A, ANO9, MRPS22, GREM1, SLC24A5, NBPF15, LTB4R, ITIH1, PIGX,
DPH3P1, GRAP, MAP3K6, CD300E, VSIG8, UQCR10, TMEM144, ASB2, TMEM129, KDM4C, VAV2, SEC61B, SSR2, CHEK1, TPO, SVIL, GPR119, HIP1, GUCY1A1, PF4, CEP20, SOD2, RGS2, GSPT1, SERPINE3,
EVA1A, ZNF41, ACD, CABYR, FOXE3, AGAP4, KRT31, SLC2A5, SPNS2, GSDMA, IPMK, MFSD2A, MAP2K4, PPP2R5A, AIF1L, CFAP251, ACSL5, REC114, BEND7, PIRT, FBXO2, HIF1AN, PTPRR, RAD21L1, TBX19,
ZNF558, DCSTAMP, ADIG, PLA2G12A, NDUFA7, HPS5, POLE4, KRTAP5-6, DDR2, KLK8, PIGO, LYSMD3, SEPTIN11, GPR17, PNPLA6, ALDH1L1, CRTC2, GLIS2, CNR1, CHAF1A, LRWD1, SPATA24, CRK, MAPK15, HS3ST5,
IFT56, SSR3, DMBT1, PRAMEF12, LILRA4, ACTR1B, LRRC38, LINC02694, PSMG4, TBC1D28, FBXO24, ARHGAP8, EMD, DEPP1, UBXN11, TSPAN19, PCDHGA8, WDR81, COL15A1, AFG3L2, CHAC2, MRPL3, ITPK1, ELAPOR2, TTYH1,
MAPKAPK3, SLC9A8, CDK5R2, USP5, CISD3, CSGALNACT1, OR52K1, DGLUCY, PCED1B, PRMT5, KRTAP10-4, NABP2, RXRB, GRAMD2B, POFUT1, CACTIN, ZC3H12A, STC2, KCNA7, MTHFD2, LDAF1, SKIC2, ADRA1A, F8A1, PIWIL2,
WDR37, PRR15, MUTYH, KANSL1, KRTAP9-2, GLIPR1, PSMB7, UBE2V1, FBL, TEX38, TEX13A, KANSL2, HSD17B13, IL36G, IQSEC1, SH2D3C, IGSF11, ETV4, NKAIN2, MICALL2, KCNH2, USE1, LOXL3, PLIN1, ZSWIM3,
CIAO1, JPT1, CTIF, CAMKK2, LOC441869, IFT27, ACTN1, KLHDC7A, MAGEA4, DCLK2, ZNF18, OPCML, COX19, NUBP1, SHANK2, P4HTM, INMT, ITPKB, PLA2G2F, BHLHA15, RETSAT, ZNF274, KIF20B, SLC39A1, GPRC6A,
GRM6, RFT1, S100PBP, CYP2A6, MT3, HAMP, CCRL2, TPRG1, STARD10, CLEC3B, C22orf23, KLHL27, OVGP1, SIRPD, PPM1B, RASL10A, SLC6A18, PRPF19, SLC20A1, PPP1R1B, EVI2A, HMOX2, LRRC37B, THRA, ANGPT1,
STYK1, ACTA2, ACSS1, RPRM, NOX5, DFFB, DBNDD2, MAGED1, ZNF300, TLR5, PLEKHG4, GOLGA5, IFTAP, LRRC37A2, PHKG1, TEPSIN, TNFSF12-TNFSF13, DEFA5, COL20A1, LY6S-AS1, TMEM9B, MYT1, DMTN, EDEM1, MFAP2,
BTN2A1, KCNK3, LRRC8B, HK1, COASY, PLPPR2, ATP6AP1, TRABD, TMEM154, HSPB9, SVEP1, ODAPH, DNAJC15, RTP5, CALR3, ITGA2, DIO1, SMAD6, STK38, LFNG, SLC2A10, ESR1, MX2, ACHE, TNIP3,
BRD4, PTGDS, MYLK, NDUFAB1, CCN6, BFSP1, C3orf18, NAT10, C10orf95, EFNA4, REEP1, PROS1, MGAT5B, HDGF, WDR38, MTARC2, SLC38A3, SYN2, CYP21A2, BANP, BUD23, KCTD11, NEK4, REXO4, BDKRB2,
LZTS1, SYNRG, FBXO32, LOC100132146, DNMT3B, CLIC2, ARFGEF2, SCARB2, NHERF4, IL13RA2, CIB1, ANXA6, CUX1, KCNK7, OR4K1, APOD, GAS6, OPRK1, ANP32B, CACNB2, SPATA4, FNDC1, GADD45A, CTTNBP2NL, YWHAB,
SLC30A10, SEZ6, ACOT11, ANXA2, ADCY5, ZNF133, LOXHD1, SPCS2, PVRIG, PPP3CB, LRRC37A, HAO2, CCL4L1, TOMM7, FAAH2, INSL6, NPIPB3, PPTC7, OPALIN, DYNC1H1, H2AC16, HSBP1, GSTO1, GLUD2, SERINC2,
CALHM3, SFRP2, OAT, MMRN2, NR3C1, MOGAT1, SLC52A3, MRTFA, PITX3, DLX4, ST18, GMIP, NHLH2, CPLX4, CIMIP1, RRAD, PHYHIP, SCAF4, MYOZ3, COCH, GGA3, ATP6V0E2, HSD17B14, SNRNP35, GADD45B,
RGPD8, CCL4, GSTCD, HSPA13, GRB10, PACRG, TAF1C, DLGAP4, RABL2B, SPNS3, ACSS2, PAIP2B, TMEM31, CLEC4F, CORO2B, PPP1R12A, RHOBTB1, HOXD9, ARHGAP20, ZNF784, NEK10, ZC2HC1A, GPR26, FRZB, KAT2A,
SEC14L1, SUV39H1, C6orf62, UBE2Q1, PLEK2, CACNG3, NPC1L1, EWSR1, S100B, SERPINH1, WDR83, HNF4A, ZNF462, FXYD2, S1PR3, MYH14, RD3, SPATA7, TNFSF12, FCGRT, PLCH1, MTRNR2L3, TRPA1, SAXO6, C19orf44,
SLC25A3, LOC390940, COPS5, ANP32A, RAC2, PCNX1, TRPM4, RANBP17, ZNF620, GPR176, MAP2K1, CYP4F22, SERF1B, S1PR4, GID4, CRIP2, TRIM67, MYO7A, NTMT2, GAD2, SLC27A5, AGPAT1, CES4A, ANKRD13D, CPE,
PPP2R2C, PRKACA, HNRNPLL, SCRIB, DCT, NAV2, ALKBH2, OLFM1, OTUD6A, MAGEL2, ETS1, SCGB1A1, ZMYND15, MAGEB2, SLC22A15, NRSN2, NT5C, MOB2, SLC13A2, CPLX2, AJUBA, AGAP6, PIK3R5, TRIM49D2, HOXB2,
GATA1, MORN5, E2F7, APOC4, AGAP1, PRR35, KLHL33, ZNF419, JRK, CDHR3, MCTS1, SELP, SCAF11, PTPRE, AHSG, PLAC4, KCNJ5-AS1, LHFPL4, LPP, SPATA9, CYBB, ALOX15, BHMT2, PRMT3, SMTN,
CCNYL1, CNIH2, OAS1, MCAT, FAM151A, TUBGCP6, VPS39, NAPA, CTLA4, DGKI, TAF6, CASP2, SGMS1, PALLD, ABR, GCK, HAVCR1, RNF41, IFI44, ABCC11, YPEL5, HSD17B2, SH3TC2, MIA3, MINK1,
STT3A, PRG3, AKAP4, CCL4L2, DICER1, CFL2, CLDN15, ZNF668, RPF1, MIB2, UCN, TMPRSS2, EID2B, LRIT2, MYH15, TP53INP1, GDF7, ZNF146, NHS, SDC3, XAGE3, SLC49A4, REC8, HPDL, HSPH1,
MTX2, CLDN2, CADM4, CKAP4, LINGO3, TSLP, GPAT2, ADAMTSL2, PRSS1, HCRTR2, HLA-DQA2, WWC1, CELA1, PPIAL4F, CYB561, PIGW, MAT1A, HYAL3, HES5, PTPRD, ZNF683, ZNF587, ANGEL2, AMMECR1L, EPHA8,
SAXO4, ANK2, SCN8A, PNLIPRP3, LDLRAD4, SERPINC1, FAM184A, COA5, SACK1E, KCNJ4, S100A6, CYTH3, UROS, AKAP19, GTF2A2, UNC45A, GBA2, TMEM134, RPL35A, SPEG, RNGTT, ANKRD9, TIGD6, CA13, KIF27,
RGS3, BEST4, CNOT1, YJU2B, MUSTN1, COMTD1, PTPN7, REEP4, H2BW2, C16orf78, PTH, NXPE3, CHRFAM7A, DOP1B, ZFAT, OFD1, ATP6V0D2, CSPP1, ARVCF, LILRA2, NBPF4, SLCO2A1, TMEM92, ALOX15B, FSIP1,
TUBB8, TFDP2, NR2C2AP, HGFAC, ETFBKMT, CGB7, OGFOD1, CLDND2, CCR9, MRPS7, STATH, ANKRD2, KRTAP1-3, PLAU, NEU4, MARCHF1, ZNF436, PCBP4, NBPF9, MYL5, ZNF671, RAB41, SNRPA, MIR1-1HG, EPC2,
MED22, TMEM71, ZNF791, GLYAT, KPNA5, PTBP3, CCL18, ENPP3, PEBP4, LRRC23, SH3GL1, TXNRD2, GGT5, MYC, CCDC9B, CYP1B1, SRP19, EHD4, GSS, HLCS, CYP3A5, SDCBP2, SIRAL2, LIMS1, DNAH7,
RAB36, SFT2D3, MS4A10, SLC25A26, MRPS9, TNIK, NOTCH2NLA, EIF3I, CNTN2, CCL16, PMFBP1, SYT8, PPP1R14A, LYPLA2, NT5C1B-RDH14, FRMD4B, ASB1, CLIC1, FOXJ1, CBFB, NEDD4, VEGFA, MORN4, NSD1, ITGA2B,
ZNF385A, CD207, AIFM3, VTI1A, SAPCD1, NOLC1, TMA7, MOB3A, PCBP2, STPG4, SERF1A, LCN10, CCER1, FAM107A, GPR3, STAT1, SASH3, FAM217A, MAFG, PPFIA2, PPDPF, GAB4, AGAP5, SNCG, PLXNC1,
MYL2, SUMF1, HAP1, GPX4, GABRB3, HBD, GAGE1, HASPIN, SACK1C, LRRC61, TF, LCE2B, CD59, SLC45A2, NTN1, MUC22, C1QTNF7, JUNB, KCNG1, METTL27, LINC02908, POLR3B, TPH2, LENEP, VPS16,
STRN4, SUN2, KCNH4, TMEM174, SLC60A1, EME1, ASB16-AS1, BICD2, TEN1, NAALADL1, ARHGAP6, HIGD1A, KIF12

Gene list: SAMD9L (human)
